Regulator: Ankrd54 (ankyrin repeat domain 54)
Species: Mus musculus
Database: RegNetwork

Targets (2):
- Lyn (Lyn proto-oncogene, Src family tyrosine kinase)
- Itk (IL2 inducible T cell kinase)
